# Mesenchymal cell, Peripheral blood, Undefined

Organism: Homo sapiens
Source: CellMarker 2.0
Tissue: Peripheral blood
Condition: Undefined

Marker genes (1):
- N-cadherin: experiment (PMID 33174555)

Cell Ontology: CL:0008019
Papers: Isolation of DNA aptamers targeting N-cadherin and high-efficiency capture of circulating tumor cells by using dual aptamers. Nanoscale 2020 (PMID 33174555)
